# Leydig cell differentiation

Organism: Macaca mulatta
Source: Gene Ontology annotations
Aspect: biological process
Evidence codes: IEA electronic annotation

The process in which a relatively unspecialized cell acquires specialized structural and/or functional features of a Leydig cell. A Leydig cell is a testosterone-secreting cell in the interstitial area, between the seminiferous tubules, in the testis.

Genes annotated directly (1):
- AMH (anti-Mullerian hormone): involved in, IEA

Identifier: GO:0033327
Parent terms: is a developmental process involved in reproduction; is a cell differentiation; part of male gonad development
